# AAAUCAA

Organism: Gallus gallus
Source: miEAA, miRBase Seed family mature

microRNAs (1):
- gga-miR-551-5p
